microRNA set: regulation of cell shape (GO:0008360)
Species: Rattus norvegicus
Database: miEAA, GO Annotations indirect mature

microRNAs (16):
- rno-miR-124-3p
- rno-miR-125b-5p
- rno-miR-133a-5p
- rno-miR-150-5p
- rno-miR-190a-5p
- rno-miR-193b-3p
- rno-miR-203a-3p
- rno-miR-21-5p
- rno-miR-221-5p
- rno-miR-27b-3p
- rno-miR-293-5p
- rno-miR-29a-3p
- rno-miR-29b-3p
- rno-miR-29c-3p
- rno-miR-338-3p
- rno-miR-34a-3p
